Organism: Homo sapiens
Source: Gene Ontology annotations
Aspect: biological process
Evidence codes: IEA electronic annotation

Genes annotated directly (1):
- SMAD3 (SMAD family member 3): involved in, IEA

GO term: negative regulation of lung blood pressure
The process that decreases the force with which blood travels through the lungs.
Identifier: GO:0061767
Synonyms: negative regulation of pulmonary blood pressure
Parent terms: is a regulation of lung blood pressure
